female meiosis sister chromatid cohesion (GO:0007066)
Mus musculus, miEAA, GO Annotations indirect mature

microRNAs (12):
- mmu-miR-128-3p
- mmu-miR-148a-3p
- mmu-miR-148b-3p
- mmu-miR-149-5p
- mmu-miR-152-3p
- mmu-miR-3470b
- mmu-miR-466f-3p
- mmu-miR-466q
- mmu-miR-467f
- mmu-miR-669c-3p
- mmu-miR-6715-3p
- mmu-miR-6997-3p
